Zinc finger, N-recognin
Homo sapiens, Harmonizome dataset InterPro Predicted Protein Domain Annotations

Link: https://www.ebi.ac.uk/interpro/entry/IPR003126
Set type: protein domain
Association: protein-protein domain associations by sequence similarity to domain signatures
Measurement: association by computational motif search

Genes (7):
UBR2, UBR7, UBR4, FBXO11, UBR5, UBR3, UBR1
